# positive regulation of strand invasion

Organism: Sus scrofa
Source: Gene Ontology annotations
Aspect: biological process
Evidence codes: IEA electronic annotation

Any process that increases the rate, frequency or extent of strand invasion. Strand invasion is the process in which the nucleoprotein complex (composed of the broken single-strand DNA and the recombinase) searches and identifies a region of homology in intact duplex DNA. The broken single-strand DNA displaces the like strand and forms Watson-Crick base pairs with its complement, forming a duplex in which each strand is from one of the two recombining DNA molecules.

Genes annotated directly (1):
- WRN (WRN RecQ like helicase): involved in, IEA

Identifier: GO:0098530
Synonyms: positive regulation of Rad51-mediated strand invasion
Parent terms: is a positive regulation of DNA metabolic process; is a regulation of strand invasion
Regulates: positively regulates DNA strand invasion
